LRRC8C
Homo sapiens, Harmonizome dataset Pathway Commons Protein-Protein Interactions

leucine rich repeat containing 8 family, member C.  (NCBI Entrez Gene Database, 84230)

Link: http://www.ncbi.nlm.nih.gov/gene/84230
Set type: interacting protein
Association: protein-protein associations from low-throughput or high-throughput protein-protein interaction data
Measurement: association by data aggregation

Genes (355):
TUBB1, PRKAG1, BUB3, WDR77, NONO, NDUFS1, VCP, COPA, PSMC5, HADHB, PPP2R2A, PSMC3, HNRNPM, CAT, GNAI2, TRIM28, GART, ITGB2, GMPS, DLST, ACTN4, ERLIN1, XRCC4, EEF2, ATAD3A,
ATP2B3, CPSF6, OGDHL, DNM2, GARS1, CARD9, IKBKG, PSMD2, PABPC3, XPOT, IPO7, HSP90AB2P, WASHC5, IKBIP, CSTF3, ACTG2, PFKP, UQCRC2, ILKAP, PDHB, COPB2, MSH2, CUL4B, KIF5C, DNM3,
SCAMP3, DARS1, GNAL, OPLAH, EIF3F, XRCC5, PABPC4, ATP6V1H, HSPD1, IDH2, IMMT, NRDC, PDCD6IP, DYNC1LI2, IPO9, RBBP4, MARS1, CAPN2, APEH, EXOC5, ACTN2, RPS6KA1, HNRNPD, CHI3L1, PSMD7,
ATXN10, SLC25A12, AP1B1, COPG2, DNM1, SEC23B, SYNCRIP, MTA2, CCT2, OLA1, KPNB1, PLS3, CCT3, SH3BP1, CAMK2D, LARS1, UBE3C, PPP1CB, IPO5, PAICS, ERLIN2, TPP1, PRKDC, CDC37, ARHGAP4,
CCT5, ZMPSTE24, HADHA, MCM4, TRAP1, CSDE1, NCKAP1L, PSMC6, GNA12, PLOD1, CAPZA1, ATP1A3, IDH1, OTULINL, EIF3H, BZW2, DNAJA1, NCSTN, TARS1, XPO7, EIF4A1, PFKL, PPT1, TNPO2, ESYT1,
ERGIC3, ADK, HARS1, PRKACB, AARS1, ABCD1, SFXN3, KHSRP, LMAN2, LANCL1, PRKCD, CCT6A, CANX, PSMD13, PLS1, EIF3D, NOMO1, AP2B1, CAP1, NCAPG, COPG1, PPP2CB, LPCAT2, DNAJA2, STXBP2,
VPS35, TNPO1, MOGS, HNRNPR, TUBB8, ELMO2, PSMD11, HNF4A, KTN1, DOCK8, NSF, FAF2, ALDH18A1, HSP90AA1, EIF3B, MYO1E, TRIP13, STAT3, NUCLEOLIN, SCCPDH, CCT8, KARS1, SCFD2, UBA1, ACTG1,
MYH9, PSMC4, EEF1D, IPO8, CNOT3, ARHGEF7, CTPS1, ATP2A3, OGDH, ACTN1, XPO4, DNAJC9, DNM1L, CNOT11, AP3B1, CNOT10, HSPA9, PPP1CA, ATP1A4, SCYL1, RARS1, DDOST, CLGN, FDFT1, SMARCB1,
PRMT1, CAND1, HAT1, COPE, AIMP1, SF3A1, SUN2, M6PR, TUBB3, FKBP8, PSMD3, PLAA, CSE1L, ATAD1, RRM1, AGPAT5, GNAT3, SRPRA, ATG7, ACOT8, PTK2B, ATAD3C, ATP2B4, TUBB4A, GNAS,
DCTN2, PDHA1, AHCY, ALDH2, CUL4A, TMPO, RPLP0, CYFIP2, ATP1A2, RNPEP, GRK2, ATL3, BABAM2, UBA7, XPO1, PPP1CC, ATP6V1B2, HSP90AB1, PSMD14, TIMM50, ACTN3, DPYSL2, EFTUD2, FAR1, IMPDH2,
VARS1, NEK9, CYRIA, CYRIB, GNAO1, CYFIP1, HSP90AA2P, SLC7A5, ALAD, MCM6, FASN, SLC25A13, SERPINH1, IKBKB, PCBP2, MYO1F, TUFM, CLTC, DYNC1I2, RPS6KA3, KLC1, SURF4, HSP90AB4P, PDIA6, MCM2,
KIF5A, MAPK1, VDAC2, SLC1A5, USP15, CORO7, ATP5F1B, PSMD6, ATP2A1, HEATR3, CTPS2, SDHA, IARS1, CCT7, EIF4G3, GNAI3, ATP2B1, PRKACA, LRPPRC, HSP90B1, SLC25A24, DDB1, PSMD12, POLD1, ATP2A2,
NIBAN1, QARS, CKAP4, HSP90AA4P, DHCR24, KCTD12, GALK1, SERPINB8, PRR4, HNRNPH1, PRMT5, GFPT1, PCBP1, SQOR, PABPC1, COLGALT1, XRCC6, ATP1A1, CPT1A, PHGDH, SEC63, SART3, BAG6, AFG3L2, ALDH1L2,
UBC, GNA13, ATP2B2, KIF5B, ARHGEF2, DHX9, PPA2, ZWILCH, EEF1G, DHCR7, EIF4G1, RNH1, ESYT2, COPB1, CARS1, TECR, LCP1, PSMD1, EIF4A2, SLC3A2, ATP6V1A, LPCAT1, RPS6KA2, TUBAL3, DHX15,
ACLY, GRK3, ATP4A, PLIN3, GFPT2
